# RNA polymerase I transcription regulator complex

Organism: Candida dubliniensis CD36
Source: Gene Ontology annotations
Aspect: cellular component
Evidence codes: IEA electronic annotation

A transcription factor complex that acts at a regulatory region of a gene transcribed by RNA polymerase I.

Genes annotated directly (2):
- CD36_17420 (uncharacterized protein): part of, IEA
- TBP1 (TATA-binding protein): part of, IEA

Identifier: GO:0000120
Parent terms: is a transcription regulator complex; is a nuclear protein-containing complex; part of nucleolus
